# Prostate_Zhang09_84genes

Organism: Homo sapiens
Source: GeneSigDB
Tissue: Prostate
Study organism: Human
Platform: Operon/CapitalBio Corporation 21329
Source paper: PMID 19462257, Table21

Table 2 Ontological sorting of some differentially expressed genes in PC3-NKX3.1 (the NKX3.1 eukaryotic expression plasmid) and PC3-pcDNA3.1 (control) cells

Genes (82):
UCHL1, VEGFA, RUNX1T1, TERF2IP, SOD2, LOXL1, CDH13, FZD2, TNFAIP6, ABCB1, HS3ST3A1, PLK2, SFRP1, TMSB15A, LAMA4, CYP3A43, PLXDC2, CLDN2, IL1A, ABCC2, IGFBP7, DKK3, RSPO3, FN1, DDX17,
TGFB2, VAMP5, DAPK1, SERPINA6, IQGAP2, DPYSL3, CXXC5, FGFR1, PCSK5, COL7A1, H1-0, CYP3A7, COL6A1, STAT4, RBPMS, FOXF2, AREG, CTNNB1, FBXO32, MITF, NTS, CYP3A5, FOSL2, EDN1, KCNMB4,
CDKN1A, NUAK1, BCL2, MAP3K14, IGFBP3, CDK6, NME5, HYAL1, SIK1, TM4SF4, NTSR1, TRIB1, GPNMB, ALDH1A1, ASB2, SPARC, POU4F1, GLDC, KYNU, IMPA2, UGCG, LGALS3, CXCL14, CDKN1B, NR4A2,
BABAM2, IL6, MAP3K1, TSPAN2, AKR1C1, PMEPA1, CA2
